GO term: positive regulation of protein localization to basolateral plasma membrane
Species: Mus musculus
Database: Gene Ontology annotations
Description: Any process that activates or increases the frequency, rate or extent of protein localization to basolateral plasma membrane.
Identifier: GO:1904510
Synonyms: positive regulation of protein localisation in basolateral plasma membrane; positive regulation of protein localisation to basolateral plasma membrane; positive regulation of protein localization in basolateral plasma membrane; up regulation of protein localisation in basolateral plasma membrane; up regulation of protein localisation to basolateral plasma membrane; up regulation of protein localization in basolateral plasma membrane
Parent terms: is a positive regulation of protein localization to cell periphery; is a regulation of protein localization to basolateral plasma membrane; is a positive regulation of protein localization to membrane
Regulates: positively regulates protein localization to basolateral plasma membrane
Aspect: biological process
Evidence codes: IEA electronic annotation; ISO sequence orthology

Genes annotated directly (1):
- Cacng2 (calcium channel, voltage-dependent, gamma subunit 2): involved in, ISO; IEA
